# regulation of androgen receptor signaling pathway

Organism: Sus scrofa
Source: Gene Ontology annotations
Aspect: biological process
Evidence codes: IBA biological aspect of ancestor; IEA electronic annotation

Any process that modulates the rate, frequency, or extent of the androgen receptor signaling pathway.

Genes annotated directly (1):
- SAFB2 (scaffold attachment factor B2): involved in, IBA

Genes annotated directly: involved in, IEA (6):
EP300, KDM5D, PRMT2, RNF14, RNF6, TRIM68

Further genes annotated to more specific terms (13):
NODAL, NCOR2, HEYL, TCF7L2, FOXH1, SMARCA4, NCOR1, PIAS2, ZBTB7A, TCF21, PHB1, DAB2, SFRP1

Identifier: GO:0060765
Synonyms: regulation of androgen receptor signalling pathway
Parent terms: is a regulation of intracellular steroid hormone receptor signaling pathway
Regulates: regulates androgen receptor signaling pathway
Child terms with annotated genes: negative regulation of androgen receptor signaling pathway (13)
